Organism: Mus musculus
Source: MSigDB 2026.2.Mm, Mammalian Phenotype Ontology

Members (5):
- Suz12 (SUZ12 polycomb repressive complex 2 subunit)
- Magee2 (MAGE family member E2)
- En1 (engrailed 1)
- Otx1 (orthodenticle homeobox 1)
- Kcnq2 (potassium voltage-gated channel, subfamily Q, member 2)

Gene list: MP_INCREASED_SUPERIOR_COLLICULUS_SIZE
enlargement of the paired superior eminence of the mesencephalic tectum
Exact source: MP:0000905
